Phenotype: Epicanthus inversus
Organism: Homo sapiens
Source: Human Phenotype Ontology gene annotations
A fold of skin starting at or just below the medial aspect of the lower lid and arching upward to cover, extend in front of and lateral to the medial canthus.
Identifier: HP:0000537
Parent terms: is a Epicanthus

Genes with this phenotype in their diseases (16):
- COLEC10 (collectin subfamily member 10): 3MC syndrome 3 (OMIM:248340, 5/7); 3MC syndrome (ORPHA:293843, very frequent)
- FOXL2 (forkhead box L2): blepharophimosis, ptosis, and epicanthus inversus syndrome (OMIM:110100, 9/9); Blepharophimosis-ptosis-epicanthus inversus syndrome plus (ORPHA:572333, very frequent)
- LRRC7 (leucine rich repeat containing 7): autosomal dominant intellectual developmental disorder 77 (OMIM:621415, 1/1)
- MKS1 (MKS transition zone complex subunit 1): Meckel syndrome, type 1 (OMIM:249000, 1/1)
- COLEC11 (collectin subfamily member 11): 3MC syndrome 2 (OMIM:265050); 3MC syndrome (ORPHA:293843, very frequent)
- MASP1 (MBL associated serine protease 1): 3MC syndrome 1 (OMIM:257920); 3MC syndrome (ORPHA:293843, very frequent)
- DDB1 (damage specific DNA binding protein 1): White-Kernohan syndrome (OMIM:619426, 2/8)
- PPP1R12A (protein phosphatase 1 regulatory subunit 12A): genitourinary and/or brain malformation syndrome (OMIM:618820, 1/12)
- SIX2 (SIX homeobox 2): SIX2-related frontonasal dysplasia (ORPHA:488437, very frequent)
- HUWE1 (HECT, UBA and WWE domain containing E3 ubiquitin protein ligase 1): intellectual developmental disorder, X-linked, syndromic, Turner type (OMIM:309590)
- KAT6B (lysine acetyltransferase 6B): blepharophimosis - intellectual disability syndrome, SBBYS type (OMIM:603736)
- PAX3 (paired box 3): Waardenburg syndrome type 3 (OMIM:148820, 1/1)
- PEX6 (peroxisomal biogenesis factor 6): peroxisome biogenesis disorder 4A (Zellweger) (OMIM:614862, 1/1)
- CDC42BPB (CDC42 binding protein kinase beta): Chilton-Okur-Chung neurodevelopmental syndrome (OMIM:619841, 1/14)
- EBF3 (EBF transcription factor 3): hypotonia, ataxia, and delayed development syndrome (OMIM:617330, 1/3)
- CSNK2A1 (casein kinase 2 alpha 1): Okur-Chung neurodevelopmental syndrome (OMIM:617062, 1/5)
